2,2-Dimethoxy-2-phenylacetophenone
Homo sapiens, DSigDB

Evidence: PubChem bioassay activity

Targets (1):
- ESR1 (estrogen receptor 1): Potency 0.0123 uM; Potency 4.3233 uM; Ratio Potency (uM) 13.787 uM
